Gene set: GOMF_SCAVENGER_RECEPTOR_ACTIVITY
Species: Mus musculus
Database: MSigDB 2026.2.Mm, GO molecular function
Description: scavenger receptor activity
Exact source: GO:0005044

Members (28):
- Enpp1 (ectonucleotide pyrophosphatase/phosphodiesterase 1)
- Stab2 (stabilin 2)
- Ackr4 (atypical chemokine receptor 4)
- Cd163 (CD163 antigen)
- Cd36 (CD36 molecule)
- Prg4 (proteoglycan 4 (megakaryocyte stimulating factor, articular superficial zone protein))
- Endou (endonuclease, polyU-specific)
- Megf11 (multiple EGF-like-domains 11)
- Scarb1 (scavenger receptor class B, member 1)
- Scarb2 (scavenger receptor class B, member 2)
- Ssc5d (scavenger receptor cysteine rich family, 5 domains)
- Cxcl16 (C-X-C motif chemokine ligand 16)
- Scara5 (scavenger receptor class A, member 5)
- Cd6 (CD6 antigen)
- Colec12 (collectin sub-family member 12)
- Scarf2 (scavenger receptor class F, member 2)
- Enpp2 (ectonucleotide pyrophosphatase/phosphodiesterase 2)
- Stab1 (stabilin 1)
- Megf10 (multiple EGF-like-domains 10)
- Ssc4d (scavenger receptor cysteine rich family, 4 domains)
- Megf6 (multiple EGF-like-domains 6)
- Ackr3 (atypical chemokine receptor 3)
- Vtn (vitronectin)
- Scart1 (scavenger receptor family member expressed on T cells 1)
- Lgals3bp (lectin, galactoside-binding, soluble, 3 binding protein)
- Scarf1 (scavenger receptor class F, member 1)
- Dmbt1 (deleted in malignant brain tumors 1)
- Msr1 (macrophage scavenger receptor 1)
